ZNF716 (Homo sapiens): relations recorded in curated interaction databases

ZNF716 interacts with ARHGAP24 (BioGRID) [PMID 36168627]; UBC (BioGRID) [PMID 23314748]; ZNF726 (BioGRID) [PMID 33961781].